Set: cebp-2
Organism: Caenorhabditis elegans
Source: WormEnrichr library PPI Hubs BioGRID 2018
Set type: interaction partners of the named gene

Genes (11):
zip-5, zip-11, zip-9, atf-2, zip-2, zip-3, ces-2, atfs-1, cebp-2, atf-8, atf-4
